# MAL2

Organism: Homo sapiens
Source: miEAA, NPInter mature

microRNAs (70):
hsa-miR-10a-3p, hsa-miR-10b-3p, hsa-miR-1182, hsa-miR-126-3p, hsa-miR-1271-5p, hsa-miR-130a-3p, hsa-miR-147a, hsa-miR-183-3p, hsa-miR-190a-5p, hsa-miR-190b-5p, hsa-miR-196b-3p, hsa-miR-2054, hsa-miR-23a-3p, hsa-miR-23b-3p, hsa-miR-302a-3p, hsa-miR-30a-3p, hsa-miR-30c-1-3p, hsa-miR-30e-3p, hsa-miR-3156-5p, hsa-miR-3157-5p, hsa-miR-3159, hsa-miR-3163, hsa-miR-3164, hsa-miR-3182, hsa-miR-335-3p,
hsa-miR-3529-5p, hsa-miR-362-5p, hsa-miR-369-3p, hsa-miR-374a-3p, hsa-miR-374c-5p, hsa-miR-379-3p, hsa-miR-380-3p, hsa-miR-411-3p, hsa-miR-4263, hsa-miR-4458, hsa-miR-4500, hsa-miR-488-3p, hsa-miR-490-3p, hsa-miR-500b-5p, hsa-miR-513a-3p, hsa-miR-518d-3p, hsa-miR-518e-3p, hsa-miR-518f-3p, hsa-miR-519a-3p, hsa-miR-519b-3p, hsa-miR-519c-3p, hsa-miR-520c-3p, hsa-miR-522-3p, hsa-miR-523-3p, hsa-miR-526a-5p,
hsa-miR-543, hsa-miR-548d-3p, hsa-miR-552-3p, hsa-miR-568, hsa-miR-579-3p, hsa-miR-600, hsa-miR-607, hsa-miR-618, hsa-miR-633, hsa-miR-641, hsa-miR-655-3p, hsa-miR-657, hsa-miR-708-3p, hsa-miR-802, hsa-miR-875-3p, hsa-miR-877-3p, hsa-miR-889-3p, hsa-miR-922, hsa-miR-939-5p, hsa-miR-96-3p
